Organism: Danio rerio
Source: Gene Ontology annotations
Aspect: molecular function
Evidence codes: IBA biological aspect of ancestor; IEA electronic annotation

Genes annotated directly (2):
- uba3: enables, IEA; IBA
- nae1: enables, IEA

GO term: NEDD8 activating enzyme activity
Catalysis of the initiation of the NEDD8 (RUB1) conjugation cascade.
Identifier: GO:0019781
Synonyms: RUB1 activating enzyme activity
Parent terms: is a ubiquitin-like modifier activating enzyme activity
